# Germ Layers

Organism: Homo sapiens
Source: miEAA, miRWalk Organs mature

microRNAs (3):
- hsa-miR-302d-3p
- hsa-miR-135b-5p
- hsa-miR-302a-3p
